# NKB

Organism: Homo sapiens
Source: Probes & Drugs

Targets (6):
- BHLHE22 (basic helix-loop-helix family member e22): biochemical pActivity 8.0
- MT-ATP6 (mitochondrially encoded ATP synthase 6): biochemical pActivity 8.28
- TAC1 (tachykinin precursor 1): biochemical pActivity 7.46
- TACR1 (tachykinin receptor 1): biochemical pActivity 6.26
- TACR2 (tachykinin receptor 2): biochemical pActivity 7.78
- TACR3 (tachykinin receptor 3): biochemical pActivity 9.09
